Relations of Homo sapiens BORCS7 in curated interaction databases, through Pathway Commons

BORCS7 interacts with BCAS4 (BioGRID) [PMID 33961781]; BLOC1S1 (BioGRID) [PMID 33961781]; BLOC1S2 (BioGRID) [PMID 33961781]; BLOC1S4 (BioGRID) [PMID 33961781]; BLOC1S6 (BioGRID) [PMID 33961781]; BORCS5 (BioGRID) [PMID 33961781]; BORCS6 (IntAct/BioGRID) [PMID 26186194, 28514442, 33961781]; BORCS8 (BioGRID) [PMID 33961781]; BRK1 (BioGRID) [PMID 33961781]; HSPA8 (BioGRID) [PMID 33961781]; IFITM1 (BioGRID) [PMID 34709727]; IFITM3 (BioGRID) [PMID 34709727]; IKBIP (IntAct/BioGRID) [PMID 28514442]; INSYN1 (BioGRID) [PMID 33961781]; KRT27 (BioGRID) [PMID 33961781]; KXD1 (BioGRID) [PMID 33961781]; LAMTOR1 (BioGRID) [PMID 33961781]; LAMTOR2 (BioGRID) [PMID 35271311]; LAMTOR3 (BioGRID) [PMID 33961781]; LAMTOR4 (BioGRID) [PMID 33961781]; LAMTOR5 (BioGRID) [PMID 33961781]; MYPOP (BioGRID) [PMID 33961781]; PIP4P1 (BioGRID) [PMID 35271311]; PLS1 (BioGRID) [PMID 33961781]; PRPF19 (BioGRID) [PMID 35271311].
BORCS7 interacts with PRUNE1 (BioGRID) [PMID 33961781]; RAB9A (IntAct/BioGRID) [PMID 29568061]; SNAPIN (BioGRID) [PMID 33961781]; TEX35 (IntAct/BioGRID) [PMID 26186194, 28514442, 33961781]; VRK1 (BioGRID) [PMID 35271311]; WHAMMP3 (BioGRID) [PMID 33961781]; WLS (IntAct) [PMID 28734904].
BORCS7 is in a complex with BLOC1S1 (IntAct/CORUM) [PMID 14681455, 25898167]; BLOC1S2 (IntAct/CORUM) [PMID 14681455, 25898167]; BORCS5 (IntAct/CORUM) [PMID 14681455, 25898167]; BORCS6 (IntAct/CORUM) [PMID 14681455, 25898167]; BORCS8 (IntAct/CORUM) [PMID 14681455, 25898167]; KXD1 (IntAct/CORUM) [PMID 14681455, 25898167]; SNAPIN (IntAct/CORUM) [PMID 14681455, 25898167].